# Megacystis-Microcolon-Intestinal Hypoperistalsis Syndrome 2

Organism: Homo sapiens
Source: Rat Genome Database disease ontology annotations
Evidence codes: IAGP association of genotype and phenotype

Characterized by prenatal bladder enlargement, neonatal functional gastrointestinal obstruction, and chronic dependence on total parenteral nutrition and urinary catheterization. Caused by homozygous or compound heterozygous mutation in the MYH11 gene on chromosome 16p13. (OMIM)

Genes annotated directly (1):
- MYH11 (myosin heavy chain 11): IAGP from ClinVar; IAGP from OMIM; IAGP from ClinVar PMID:16199547; 4 more

Identifier: DOID:9001104
Synonyms: MMIHS2
Parent terms: is a megacystis-microcolon-intestinal hypoperistalsis syndrome
